Organism: Saccharomyces cerevisiae S288C
Source: Gene Ontology annotations
Aspect: biological process
Evidence codes: IBA biological aspect of ancestor; IDA direct assay; IEA electronic annotation; IGI genetic interaction; IMP mutant phenotype

Genes annotated directly (25):
- ATG1 (serine/threonine protein kinase ATG1): involved in, IMP PMID:26181331; IBA
- ATG11 (autophagy protein ATG11): involved in, IMP PMID:26181331; IBA
- ATG2 (Atg2p): involved in, IMP PMID:26181331; IBA
- ATG39 (Atg39p): involved in, IGI with ATG40 (part of cellular response to nitrogen starvation) PMID:26040717; IMP (part of cellular response to nitrogen starvation) PMID:26040717
- ATG40 (Atg40p): involved in, IGI with ATG39 (part of cellular response to nitrogen starvation) PMID:26040717; IMP (part of cellular response to nitrogen starvation) PMID:26040717
- ATG8 (ubiquitin-like protein ATG8): involved in, IMP PMID:26181331
- ATG9 (autophagy protein ATG9): involved in, IMP PMID:26181331; IBA
- END3 (End3p): acts upstream of or within, IGI with PAN1 (part of cellular response to starvation) PMID:35101986
- LNP1 (Lnp1p): involved in, IMP PMID:29915089
- MYO3 (myosin 3): acts upstream of or within, IGI with MYO5 (part of cellular response to starvation) PMID:35101986 | involved in, IEA
- MYO5 (myosin 5): acts upstream of or within, IGI with MYO3 (part of cellular response to starvation) PMID:35101986; IMP (part of cellular response to starvation) PMID:35101986 | involved in, IEA
- OSH2 (oxysterol-binding protein related protein OSH2): acts upstream of or within, IGI with OSH3 (part of cellular response to starvation) PMID:35101986
- OSH3 (oxysterol-binding protein related protein OSH3): acts upstream of or within, IGI with OSH2 (part of cellular response to starvation) PMID:35101986
- PAN1 (actin cytoskeleton-regulatory complex protein PAN1): acts upstream of or within, IGI with END3 (part of cellular response to starvation) PMID:35101986
- SCS2 (phosphatidylinositol-binding protein SCS2): acts upstream of or within, IGI with SCS22 (part of cellular response to starvation) PMID:35101986
- SCS22 (phospholipid metabolism-regulating protein SCS22): acts upstream of or within, IGI with SCS2 (part of cellular response to starvation) PMID:35101986
- SEC23 (GTPase-activating protein SEC23): involved in, IMP PMID:31273116
- SNF7 (ESCRT-III subunit protein SNF7): involved in, IDA PMID:31802527
- SNX4 (Snx4p): involved in, IBA
- SPO7 (Nem1-Spo7 phosphatase regulatory subunit SPO7): involved in, IDA PMID:31802527; IBA
- STP22 (ubiquitin-binding ESCRT-I subunit protein STP22): involved in, IDA PMID:31802527
- VPS13 (membrane morphogenesis protein VPS13): acts upstream of or within, IMP (part of response to starvation; occurs in vacuolar membrane) PMID:32690699 | involved in, IMP PMID:32690699; IMP (part of cellular response to starvation) PMID:32690699
- VPS21 (Rab family GTPase VPS21): involved in, IMP PMID:26181331
- VPS4 (AAA family ATPase VPS4): involved in, IDA PMID:31802527
- YPT1 (Rab family GTPase YPT1): involved in, IMP PMID:26181331

GO term: reticulophagy
The selective autohagy process in which parts of the endoplasmic reticulum are loaded into autophagosomes, delivered to the vacuole, and degraded in response to changing cellular conditions.
Identifier: GO:0061709
Synonyms: autophagy of the endoplasmic reticulum; autophagy of the ER; endoplasmic reticulum autophagy; ER autophagy; ER-phagy
Parent terms: is a macroautophagy
